GO term: skeletal muscle satellite cell migration
Species: Sus scrofa
Database: Gene Ontology annotations
Description: The orderly movement of a skeletal muscle satellite cell from one site to another. Migration of these cells is a key step in the process of growth and repair of skeletal muscle cells.
Identifier: GO:1902766
Parent terms: is a cell migration
Aspect: biological process
Evidence codes: ISS sequence or structural similarity

Genes annotated directly (1):
- RHOA (ras homolog family member A): involved in, ISS
